ICD10:E7
Homo sapiens, DISEASES (Jensen lab), knowledge channel; confidence from 1 to 5

Genes annotated directly: confidence 5, MedlinePlus | confidence 4, UniProtKB-KW (48):
CLN5 GCDH HGSNAT HEXA CLN3 GNS GUSB SMPD1 GBA1 GLB1 ARSB MFSD8 PYGL NPC1 GAA DBT SUMF1 MCOLN1 IDUA IDS NPC2 CTSD NAGLU CLN8 LDLRAP1
SLC7A9 AGL DNAJC5 BCKDHB SLC37A4 PSAP PAH GNPTG PFKM CLN6 GM2A PYGM BCKDHA GNPTAB ARSA SGSH GRN GBE1 LPL PPT1 G6PC1 SLC3A1 HEXB

Genes annotated directly: confidence 5, MedlinePlus (132):
AASS ABAT ABCA1 ABCD1 ABHD5 ACADM ACADS ACADVL ACAT1 ACSF3 AGA AHCY AKR1D1 ALDH4A1 ALDH5A1 ALDOB AMT ANGPTL3 APOA1 APOB APOC3 APRT ARG1 ASAH1 ASL
ASS1 AUH BTD CBS CLPB CPS1 CPT1A CPT2 CTNS CYP27A1 D2HGDH DCT DCXR DHCR7 DLAT DLD DNAJC19 DPYD ECM1 FAH FH FUCA1 GALC GALE GALK1
GALT GAMT GATM GCKR GLA GLDC GNMT GPR143 GSS HADHA HADHB HAL HGD HLCS HPD HPRT1 HSD3B7 IDH2 IVD L2HGDH LCAT LCT LDLR LIPA LRMDA
MAOA MAT1A MBOAT7 MC1R MCCC1 MCCC2 MCEE MCM6 MMAA MMAB MMADHC MMUT MOCOS MTHFR MTR MTRR MTTP NAGS NEU1 OCA2 OPA3 OTC PC PCCA PCCB
PCSK9 PDHA1 PDHB PDHX PDP1 PEPD PEX7 PHGDH PHYH PNPLA3 POR PPM1K PRODH SAR1B SERAC1 SLC22A5 SLC24A5 SLC25A1 SLC25A13 SLC25A15 SLC25A20 SLC45A2 SLC6A19 SLC6A8 SLC7A7
TAFAZZIN TAT TM6SF2 TRIB1 TYR TYRP1 XDH

Genes annotated directly: confidence 4, UniProtKB-KW (32):
- ALDOA (aldolase, fructose-bisphosphate A)
- APOC2 (apolipoprotein C2)
- APOE (apolipoprotein E)
- ARSK (arylsulfatase family member K)
- ATP13A2 (ATPase cation transporting 13A2)
- CLCN6 (Cl-/H+ antiporter 6)
- CTSF (cathepsin F)
- ENO3 (enolase 3)
- EPM2A (EPM2A glucan phosphatase, laforin)
- ETFA (electron transfer flavoprotein subunit alpha)
- ETFB (electron transfer flavoprotein subunit beta)
- ETFDH (electron transfer flavoprotein dehydrogenase)
- GALNS (galactosamine (N-acetyl)-6-sulfatase)
- GCH1 (GTP cyclohydrolase 1)
- GYG1 (glycogenin 1)
- GYS2 (glycogen synthase 2)
- HYAL1 (hyaluronidase 1)
- KCTD7 (potassium channel tetramerization domain containing 7)
- LAMP2 (lysosome associated membrane protein 2)
- LDHA (lactate dehydrogenase A)
- PGAM2 (phosphoglycerate mutase 2)
- PGM1 (phosphoglucomutase 1)
- PHKA1 (phosphorylase kinase regulatory subunit alpha 1)
- PHKA2 (phosphorylase kinase regulatory subunit alpha 2)
- PHKB (phosphorylase kinase regulatory subunit beta)
- PHKG2 (phosphorylase kinase catalytic subunit gamma 2)
- PRKAG2 (protein kinase AMP-activated non-catalytic subunit gamma 2)
- PTS (6-pyruvoyltetrahydropterin synthase)
- QDPR (quinoid dihydropteridine reductase)
- SUGCT (succinyl-CoA:glutarate-CoA transferase)
- TPP1 (tripeptidyl peptidase 1)
- VPS33A (VPS33A core subunit of CORVET and HOPS complexes)
